# PWAR5 (Prader Willi/Angelman region RNA 5)

Organism: Homo sapiens
Source: LncTarD

Negatively regulated targets (1):
- EZH2 (enhancer of zeste 2 polycomb repressive complex 2 subunit): Malignant glioma, interact with protein, cell proliferation(-);cancer progression(-); Anaplastic thyroid carcinoma, interact with protein, cell proliferation(-);cell migration(-); PMID 29048683, 31963578
